# dAMP kinase activity

Organism: Mus musculus
Source: Gene Ontology annotations
Aspect: molecular function
Evidence codes: IEA electronic annotation; ISO sequence orthology; ISS sequence or structural similarity

Catalysis of the reaction: dAMP + ATP = dADP + ADP.

Genes annotated directly (3):
- Ak4 (adenylate kinase 4): enables, ISS; IEA; ISO
- Ak1 (adenylate kinase 1): enables, ISS; IEA; ISO
- Ak9 (adenylate kinase 9): enables, ISS; ISO

Identifier: GO:0047506
Synonyms: (deoxy)adenylate kinase activity
Parent terms: is a deoxynucleoside phosphate kinase activity, ATP as phosphate donor
